# NTRK -> AP-1/CREB/ELK/SRF/MYC/SMAD3/TP53 Signaling

Organism: Homo sapiens
Source: Enrichr library Elsevier Pathway Collection
Set type: genes taking part in a curated pathway
Resource: http://www.transgene.ru/disease-pathways/

Genes (51):
BDNF, CDC42, CREB1, ELK1, ELK4, FOS, GAB1, GRB2, IRS1, IRS2, ITPR1, JUN, MAP2K1, MAP2K2, MAP2K3, MAP2K4, MAP2K6, MAP2K7, MAP3K1, MAP3K11, MAPK1, MAPK10, MAPK14, MAPK3, MAPK8,
MAPK9, MAPKAPK2, MAPKAPK3, MYC, NGF, NTF3, NTF4, NTRK1, NTRK2, NTRK3, PAK1, PDPK1, PLCG1, PTK2B, RAC1, RAF1, RASGRF1, RASGRP1, RPS6KA5, SHC1, SMAD3, SOS1, SRC, SRF, TP53,
VAV2
